Leiomyosarcoma
Homo sapiens, miEAA, MNDR precursor

microRNAs (549):
hsa-mir-100, hsa-mir-185, hsa-mir-3179-3, hsa-mir-217, hsa-let-7f-2, hsa-mir-301b, hsa-mir-30b, hsa-mir-572, hsa-mir-557, hsa-mir-550a-2, hsa-mir-24-2, hsa-mir-610, hsa-mir-381, hsa-mir-199a-1, hsa-mir-1271, hsa-mir-498, hsa-mir-933, hsa-mir-329-1, hsa-mir-182, hsa-mir-1233-1, hsa-mir-661, hsa-mir-2861, hsa-mir-15a, hsa-mir-320d-2, hsa-mir-383,
hsa-mir-195, hsa-mir-511, hsa-mir-124-3, hsa-mir-668, hsa-mir-516b-1, hsa-mir-208b, hsa-mir-647, hsa-mir-346, hsa-mir-410, hsa-mir-151b, hsa-mir-320b-2, hsa-mir-708, hsa-mir-1179, hsa-mir-369, hsa-mir-302a, hsa-mir-29c, hsa-mir-1247, hsa-mir-611, hsa-mir-503, hsa-mir-513a-2, hsa-mir-564, hsa-mir-628, hsa-mir-27a, hsa-mir-548a-3, hsa-mir-598,
hsa-mir-519e, hsa-mir-517c, hsa-mir-718, hsa-mir-331, hsa-mir-16-1, hsa-mir-1293, hsa-mir-196b, hsa-mir-767, hsa-mir-874, hsa-mir-519d, hsa-mir-575, hsa-mir-433, hsa-mir-106a, hsa-mir-135a-1, hsa-mir-765, hsa-mir-660, hsa-mir-1827, hsa-let-7a-2, hsa-mir-519b, hsa-mir-527, hsa-mir-486-1, hsa-mir-301a, hsa-mir-635, hsa-mir-141, hsa-mir-640,
hsa-mir-1915, hsa-mir-514a-1, hsa-let-7a-1, hsa-mir-302c, hsa-mir-7-3, hsa-mir-1302-4, hsa-mir-93, hsa-mir-378h, hsa-mir-542, hsa-mir-127, hsa-mir-384, hsa-mir-105-1, hsa-mir-1260a, hsa-mir-140, hsa-mir-523, hsa-mir-376a-1, hsa-mir-517a, hsa-mir-570, hsa-mir-103a-1, hsa-mir-550a-3, hsa-mir-662, hsa-mir-501, hsa-mir-605, hsa-mir-625, hsa-mir-17,
hsa-mir-15b, hsa-mir-583, hsa-mir-1202, hsa-mir-1301, hsa-mir-518a-1, hsa-mir-335, hsa-mir-320a, hsa-mir-324, hsa-mir-302d, hsa-mir-202, hsa-mir-654, hsa-mir-493, hsa-mir-429, hsa-mir-1302-5, hsa-mir-98, hsa-mir-652, hsa-mir-519c, hsa-mir-616, hsa-mir-320e, hsa-mir-648, hsa-mir-514a-3, hsa-mir-92a-1, hsa-mir-33b, hsa-mir-1-1, hsa-mir-216b,
hsa-mir-424, hsa-mir-658, hsa-mir-590, hsa-mir-502, hsa-mir-135b, hsa-mir-1972-1, hsa-mir-1287, hsa-mir-1299, hsa-mir-181b-2, hsa-mir-379, hsa-mir-34c, hsa-mir-630, hsa-mir-19b-2, hsa-mir-629, hsa-mir-154, hsa-mir-130a, hsa-mir-766, hsa-mir-365b, hsa-mir-1246, hsa-mir-1249, hsa-mir-941-3, hsa-mir-218-1, hsa-mir-92a-2, hsa-mir-186, hsa-mir-29b-2,
hsa-mir-1323, hsa-mir-432, hsa-mir-514a-2, hsa-mir-941-4, hsa-mir-138-2, hsa-mir-378a, hsa-mir-491, hsa-mir-376a-2, hsa-mir-302f, hsa-mir-1285-1, hsa-mir-2355, hsa-mir-203a, hsa-mir-617, hsa-mir-760, hsa-mir-7-1, hsa-mir-522, hsa-mir-28, hsa-mir-378b, hsa-mir-483, hsa-mir-155, hsa-mir-187, hsa-mir-328, hsa-mir-561, hsa-mir-1227, hsa-mir-544b,
hsa-mir-1233-2, hsa-mir-520b, hsa-mir-518f, hsa-mir-302e, hsa-mir-181c, hsa-mir-520f, hsa-mir-135a-2, hsa-mir-500b, hsa-mir-552, hsa-mir-361, hsa-mir-602, hsa-mir-614, hsa-let-7f-1, hsa-mir-744, hsa-mir-30a, hsa-mir-520h, hsa-mir-490, hsa-mir-637, hsa-mir-214, hsa-mir-191, hsa-mir-128-1, hsa-mir-577, hsa-mir-3940, hsa-mir-1245b, hsa-mir-518b,
hsa-mir-520d, hsa-mir-1302-1, hsa-mir-1302-8, hsa-mir-569, hsa-mir-212, hsa-mir-518c, hsa-mir-508, hsa-mir-1183, hsa-mir-103b-1, hsa-mir-1258, hsa-mir-105-2, hsa-mir-9-2, hsa-mir-194-2, hsa-mir-584, hsa-mir-513b, hsa-mir-450a-1, hsa-mir-181a-1, hsa-mir-378d-1, hsa-mir-134, hsa-mir-922, hsa-mir-325, hsa-mir-636, hsa-mir-450a-2, hsa-mir-711, hsa-mir-941-1,
hsa-mir-612, hsa-mir-539, hsa-mir-452, hsa-mir-1469, hsa-mir-144, hsa-mir-148a, hsa-mir-145, hsa-mir-1231, hsa-mir-101-2, hsa-mir-19b-1, hsa-mir-4306, hsa-mir-499a, hsa-mir-675, hsa-mir-374a, hsa-mir-448, hsa-mir-450b, hsa-let-7d, hsa-mir-758, hsa-mir-615, hsa-mir-22, hsa-mir-545, hsa-mir-200c, hsa-mir-1286, hsa-mir-193a, hsa-mir-595,
hsa-mir-589, hsa-mir-7-2, hsa-mir-374b, hsa-mir-30e, hsa-mir-492, hsa-mir-320c-1, hsa-mir-370, hsa-mir-509-3, hsa-mir-147a, hsa-mir-671, hsa-mir-1909, hsa-mir-223, hsa-mir-425, hsa-mir-205, hsa-mir-378d-2, hsa-mir-454, hsa-mir-200b, hsa-mir-1245a, hsa-mir-873, hsa-mir-23b, hsa-mir-103b-2, hsa-mir-1207, hsa-mir-1305, hsa-mir-29b-1, hsa-mir-515-2,
hsa-mir-548d-1, hsa-mir-3163, hsa-mir-411, hsa-mir-520g, hsa-mir-215, hsa-mir-431, hsa-mir-1273c, hsa-mir-92b, hsa-mir-619, hsa-mir-190b, hsa-mir-512-2, hsa-mir-655, hsa-mir-455, hsa-mir-345, hsa-mir-664a, hsa-mir-504, hsa-let-7a-3, hsa-mir-421, hsa-mir-26a-2, hsa-mir-518a-2, hsa-mir-520c, hsa-mir-199b, hsa-mir-3151, hsa-mir-1285-2, hsa-mir-32,
hsa-mir-192, hsa-mir-422a, hsa-mir-488, hsa-mir-29a, hsa-mir-153-1, hsa-mir-26b, hsa-mir-106b, hsa-mir-1236, hsa-mir-520e, hsa-mir-200a, hsa-mir-3196, hsa-mir-34b, hsa-mir-646, hsa-mir-101-1, hsa-mir-320c-2, hsa-mir-1184-1, hsa-mir-495, hsa-mir-1471, hsa-mir-487a, hsa-mir-1290, hsa-mir-509-1, hsa-mir-525, hsa-mir-133a-1, hsa-mir-497, hsa-mir-633,
hsa-mir-593, hsa-mir-548a-2, hsa-mir-150, hsa-mir-1275, hsa-mir-499b, hsa-mir-596, hsa-mir-1229, hsa-mir-377, hsa-mir-449c, hsa-mir-367, hsa-mir-27b, hsa-mir-372, hsa-mir-20a, hsa-mir-485, hsa-mir-516a-2, hsa-mir-1302-7, hsa-mir-550a-1, hsa-mir-505, hsa-mir-181a-2, hsa-mir-216a, hsa-mir-567, hsa-mir-124-1, hsa-mir-642a, hsa-mir-548c, hsa-mir-148b,
hsa-mir-99b, hsa-mir-125a, hsa-mir-1322, hsa-mir-20b, hsa-mir-16-2, hsa-mir-129-2, hsa-mir-449a, hsa-mir-338, hsa-mir-143, hsa-let-7e, hsa-mir-1297, hsa-mir-298, hsa-mir-512-1, hsa-mir-526a-2, hsa-mir-125b-1, hsa-mir-2110, hsa-mir-513a-1, hsa-mir-938, hsa-mir-518e, hsa-mir-373, hsa-mir-494, hsa-mir-376b, hsa-mir-592, hsa-mir-574, hsa-mir-23a,
hsa-let-7i, hsa-mir-153-2, hsa-mir-199a-2, hsa-mir-500a, hsa-mir-124-2, hsa-mir-520a, hsa-mir-548b, hsa-mir-300, hsa-mir-663a, hsa-mir-663b, hsa-mir-1228, hsa-mir-96, hsa-mir-362, hsa-mir-126, hsa-mir-1303, hsa-mir-409, hsa-mir-513c, hsa-mir-365a, hsa-mir-3179-2, hsa-mir-641, hsa-mir-942, hsa-mir-26a-1, hsa-mir-146b, hsa-mir-30d, hsa-mir-509-2,
hsa-mir-449b, hsa-mir-18b, hsa-mir-221, hsa-mir-487b, hsa-mir-638, hsa-mir-521-2, hsa-mir-129-1, hsa-mir-524, hsa-mir-194-1, hsa-mir-3130-2, hsa-mir-376c, hsa-mir-515-1, hsa-let-7c, hsa-mir-326, hsa-mir-507, hsa-mir-1180, hsa-mir-133a-2, hsa-mir-197, hsa-mir-489, hsa-mir-551a, hsa-mir-337, hsa-mir-642b, hsa-mir-297, hsa-mir-1-2, hsa-mir-1234,
hsa-mir-323b, hsa-mir-944, hsa-mir-621, hsa-mir-769, hsa-mir-484, hsa-mir-10b, hsa-mir-526a-1, hsa-mir-190a, hsa-mir-33a, hsa-mir-3148, hsa-mir-128-2, hsa-mir-608, hsa-mir-299, hsa-mir-320d-1, hsa-mir-18a, hsa-mir-222, hsa-mir-183, hsa-mir-378i, hsa-mir-3130-1, hsa-mir-1266, hsa-mir-25, hsa-mir-451a, hsa-mir-1302-3, hsa-mir-9-1, hsa-mir-622,
hsa-mir-198, hsa-mir-95, hsa-mir-188, hsa-mir-136, hsa-mir-627, hsa-mir-302b, hsa-mir-329-2, hsa-mir-532, hsa-mir-133b, hsa-mir-519a-2, hsa-mir-139, hsa-mir-935, hsa-mir-208a, hsa-mir-624, hsa-mir-632, hsa-mir-526b, hsa-mir-382, hsa-mir-323a, hsa-mir-550b-2, hsa-mir-125b-2, hsa-mir-571, hsa-mir-519a-1, hsa-mir-375, hsa-mir-506, hsa-mir-151a,
hsa-mir-181d, hsa-mir-196a-2, hsa-mir-521-1, hsa-mir-147b, hsa-mir-599, hsa-mir-330, hsa-mir-340, hsa-mir-4257, hsa-mir-657, hsa-mir-107, hsa-mir-548d-2, hsa-mir-218-2, hsa-mir-582, hsa-mir-378c, hsa-mir-193b, hsa-mir-1224, hsa-mir-510, hsa-mir-378e, hsa-mir-138-1, hsa-mir-196a-1, hsa-mir-548a-1, hsa-let-7b, hsa-mir-224, hsa-mir-650, hsa-let-7g,
hsa-mir-1256, hsa-mir-363, hsa-mir-371a, hsa-mir-24-1, hsa-mir-122, hsa-mir-601, hsa-mir-516a-1, hsa-mir-9-3, hsa-mir-600, hsa-mir-210, hsa-mir-34a, hsa-mir-152, hsa-mir-378f, hsa-mir-181b-1, hsa-mir-99a, hsa-mir-378g, hsa-mir-1296, hsa-mir-19a, hsa-mir-339, hsa-mir-659, hsa-mir-30c-1, hsa-mir-1181, hsa-mir-3186, hsa-mir-544a, hsa-mir-550b-1,
hsa-mir-130b, hsa-mir-103a-2, hsa-mir-211, hsa-mir-3179-1, hsa-mir-1302-6, hsa-mir-132, hsa-mir-146a, hsa-mir-591, hsa-mir-142, hsa-mir-21, hsa-mir-885, hsa-mir-603, hsa-mir-296, hsa-mir-320b-1, hsa-mir-30c-2, hsa-mir-1302-2, hsa-mir-10a, hsa-mir-342, hsa-mir-516b-2, hsa-mir-451b, hsa-mir-423, hsa-mir-31, hsa-mir-149, hsa-mir-204
